Transcription factor: NEUROD6 (neuronal differentiation 6)
Species: Homo sapiens
Database: ChEA3 tissue library, ovary
Content: genes co-expressed with the factor in samples of this tissue

Co-expressed genes (300):
BOLL, METTL15P1, SLCO1B7, CH17-53B9.2, HAO2, SMYD1, CSN3, STAT4, FAM227B, ACOD1, CLVS1, OR2T11, FGGY, RP11-618I10.4, MAPK6P2, TAAR3P, HLFP1, ARL6IP1P2, SIGLEC30P, RPL32P35, RP11-790I12.6, FRG2LP, RP11-38O14.5, RP11-618N24.1, AC019178.2,
GRHL3, ENOX1, UGT1A12P, IFIT6P, SETP6, RP11-571M6.15, IL3, RP11-680L20.1, RP11-151H2.3, CFL1P5, HBD, RP11-697H10.1, AC013429.5, RP11-35N6.6, RP11-545G3.2, MTND5P2, TUBB8P6, THEM4, FCN3, ZNF583, CSPG4P12, AC016582.2, RPL17P17, RP11-476C8.2, ABCC6P2,
G6PC2, AC018463.4, RP11-472I20.6, CIROZ, RP5-875O13.6, CTA-246H3.8, NAT2, FAM90A11, ZNF596, RPL7P35, RBM22P13, TEX29, MRPL57P8, PHB1P2, LRRC63, ERICH5, GJB7, COL6A5, NRAP, ST13P2, CPHL1P, EIF5AP4, RP11-429A20.2, RP11-404G16.2, RP11-488C13.1,
PKD1L2, CTC-359D24.3, KRT18P9, U47924.6, PHB1P7, LDHAL6A, RP11-10A2.1, MTUS2, ADAM3A, PRR18, GOLGA8S, SLC35D4, NHP2P1, PLA2G4B, CECR2, RP11-325E5.4, COX20, KLHL7, RP11-346C16.1, HMGN1P14, KRT18P15, AC009967.3, MTFR2, FYTTD1P1, CCR3,
APOC4, PLD5, LRRC46, GPR52, ILDR2, GPR37, AC005477.1, IVL, RPL5P5, ACADL, GSTA5, UBE2D3P1, GRM8, SAR1AP1, GLT1D1, RP5-1000K24.2, FOXI2, MTND4P16, C3orf22, OR6J1, LRRFIP1P1, RP11-324H7.1, SLC36A3, BIVM-ERCC5, NEK2P4,
SKP1P1, RPS4XP8, TBC1D13, FAT3, DNAAF4, ABCG5, FRG1JP, AK9, DCAF8L1, PLGLB2, TNPO1P1, PLGLB1, TPT1P5, AKAP7, MAPK6P4, RP11-1221G12.2, RP11-345P4.6, DMGDH, RPSAP21, TUBG2, CTD-2104P17.1, TMC3, GEMIN2, MYL6BP1, SLC41A2,
SLC22A10, SLC17A2, CAPN3, MTATP8P1, GSC, FETUB, VSIG1, AC004953.1, UBXN8, DRD1, CARD14, AGGF1P1, FLJ42102, AL356053.1, LDHAP5, MTMR8, CACNA2D4, MS4A4E, DUSP7, AKR1C6P, TMEM220, ABCB4, BOLA2P2, MT1B, SLC28A3,
ADCY10, NME2P1, TRGC1, GYS2, RPL7AP34, KRT18P36, ACSM5P1, AMDHD1, AC062016.3, LRRC37A17P, C1GALT1, RPTN, ASXL3, SRARP, VEZF1P1, GOLGA8IP, STAB2, RP11-114M5.1, FTOP1, AC073551.1, CEP63, MTND4P26, CKMT2, ANKRD7, CSRNP3,
SHLD2P2, PA2G4P1, CEP19, CCND2P1, HSCB, RANBP3L, AKR1C4, ACSM5, SAXO6, DDX43, GS1-21A4.2, ANAPC1P1, FCRL5, RP1-164F3.8, USP17L10, HLA-DRB7, ENOSF1, TMEM161B, OTOGL, UBE4A, ABCB11, DCDC1, GOLGA6L5P, GOLGA6C, AFM,
RP11-110J1.2, ITIH2, UROC1, SAA4, COX6B1P3, ADAMTS7P4, PHACTR2P1, GLULP3, FBP1, GOT2P3, ADGRG7, PDZRN4, RNF223, FAM174B, OR13D1, MINAR2, CYP39A1, PIK3C2G, FAM151A, RP11-810P12.1, NOX1, AGMO, CTC-451P13.1, OXNAD1, SLC26A8,
MTCO3P13, RTKN2, ZFAT, RP11-318A15.7, EHBP1, PRPF18, RP11-532F6.2, GON4L, CPB2, CNN2P1, XXBAC-BPG116M5.17, PSG3, CEP290, RP1-152L7.5, AC096949.1, ATP6V0A1, CENPBD2P, F13B, TUBE1, SETMAR, GOT2P2, FOLH1, NABP1, AC002069.5, NCAPGP1,
AGXT2, NT5C1B, CLEC19A, GADD45G, CTD-2623N2.3, GLYAT, TPTE2P1, ANKAR, RCBTB2, HABP2, FLG2, DPYS, PCYOX1L, TTBK1, AKR1C8, YWHAQP5, EIF2S2P2, ZNG1C, IMPG2, HYDIN, SCML1, RPL21P122, CRIP3, LONRF3, TXNDC15
